Disease: osteoblastoma
Species: Saccharomyces cerevisiae S288C
Database: Alliance of Genome Resources disease annotations
Description: A bone benign neoplasm of the bone that is characterized by clinical and histological similarity to osteoid osteomas.
Identifier: DOID:0060098
Synonyms: giant osteoid osteoma; giant osteoid osteomas; osteoblastomas
Parent terms: is a bone benign neoplasm; is a Bone Tissue Neoplasms
Evidence codes: ISS sequence or structural similarity

Associated genes (1):
- TUB3 (alpha-tubulin TUB3): implicated, ISS based on TUBA1C (Hsa) PMID:25860149
